microRNA set: positive regulation of translation (GO:0045727)
Species: Homo sapiens
Database: miEAA, GO Annotations indirect mature

microRNAs (1251):
hsa-let-7a-5p, hsa-let-7b-5p, hsa-let-7c-3p, hsa-let-7c-5p, hsa-let-7d-5p, hsa-let-7e-5p, hsa-let-7f-5p, hsa-let-7g-5p, hsa-let-7i-5p, hsa-miR-1-3p, hsa-miR-100-5p, hsa-miR-101-3p, hsa-miR-101-5p, hsa-miR-103a-3p, hsa-miR-106a-3p, hsa-miR-106a-5p, hsa-miR-106b-3p, hsa-miR-106b-5p, hsa-miR-107, hsa-miR-10a-3p, hsa-miR-10a-5p, hsa-miR-10b-3p, hsa-miR-10b-5p, hsa-miR-1185-5p, hsa-miR-1193,
hsa-miR-1205, hsa-miR-1206, hsa-miR-1207-5p, hsa-miR-1224-5p, hsa-miR-1226-3p, hsa-miR-1226-5p, hsa-miR-1227-3p, hsa-miR-1227-5p, hsa-miR-1228-3p, hsa-miR-1229-3p, hsa-miR-1229-5p, hsa-miR-122b-3p, hsa-miR-1233-5p, hsa-miR-1234-3p, hsa-miR-1236-5p, hsa-miR-124-3p, hsa-miR-124-5p, hsa-miR-1244, hsa-miR-1245a, hsa-miR-1247-3p, hsa-miR-1249-5p, hsa-miR-1250-3p, hsa-miR-1251-5p, hsa-miR-1252-3p, hsa-miR-1252-5p,
hsa-miR-1253, hsa-miR-1255a, hsa-miR-1255b-5p, hsa-miR-1256, hsa-miR-1257, hsa-miR-1258, hsa-miR-125a-3p, hsa-miR-125a-5p, hsa-miR-125b-5p, hsa-miR-126-5p, hsa-miR-1262, hsa-miR-1264, hsa-miR-1266-5p, hsa-miR-1267, hsa-miR-1271-3p, hsa-miR-1273h-5p, hsa-miR-1275, hsa-miR-1277-5p, hsa-miR-1279, hsa-miR-128-3p, hsa-miR-1281, hsa-miR-1285-3p, hsa-miR-1286, hsa-miR-1287-3p, hsa-miR-1287-5p,
hsa-miR-129-1-3p, hsa-miR-129-2-3p, hsa-miR-129-5p, hsa-miR-1292-5p, hsa-miR-1293, hsa-miR-1296-5p, hsa-miR-1297, hsa-miR-1298-3p, hsa-miR-1298-5p, hsa-miR-1299, hsa-miR-1301-3p, hsa-miR-1304-5p, hsa-miR-1305, hsa-miR-1307-3p, hsa-miR-130a-3p, hsa-miR-130b-3p, hsa-miR-130b-5p, hsa-miR-132-3p, hsa-miR-1321, hsa-miR-133a-3p, hsa-miR-134-5p, hsa-miR-1343-3p, hsa-miR-1343-5p, hsa-miR-136-5p, hsa-miR-137-3p,
hsa-miR-138-2-3p, hsa-miR-138-5p, hsa-miR-139-3p, hsa-miR-139-5p, hsa-miR-140-3p, hsa-miR-140-5p, hsa-miR-141-3p, hsa-miR-142-3p, hsa-miR-144-3p, hsa-miR-145-3p, hsa-miR-145-5p, hsa-miR-1468-3p, hsa-miR-146a-3p, hsa-miR-146a-5p, hsa-miR-146b-5p, hsa-miR-148a-3p, hsa-miR-148b-3p, hsa-miR-149-3p, hsa-miR-149-5p, hsa-miR-150-5p, hsa-miR-151a-3p, hsa-miR-151a-5p, hsa-miR-152-3p, hsa-miR-153-3p, hsa-miR-153-5p,
hsa-miR-154-5p, hsa-miR-155-3p, hsa-miR-155-5p, hsa-miR-15a-3p, hsa-miR-15a-5p, hsa-miR-15b-5p, hsa-miR-16-1-3p, hsa-miR-16-2-3p, hsa-miR-16-5p, hsa-miR-17-3p, hsa-miR-17-5p, hsa-miR-181a-2-3p, hsa-miR-181a-5p, hsa-miR-181b-2-3p, hsa-miR-181b-3p, hsa-miR-181b-5p, hsa-miR-181c-5p, hsa-miR-181d-5p, hsa-miR-182-5p, hsa-miR-1827, hsa-miR-183-5p, hsa-miR-184, hsa-miR-185-3p, hsa-miR-185-5p, hsa-miR-186-3p,
hsa-miR-186-5p, hsa-miR-187-5p, hsa-miR-18a-3p, hsa-miR-18a-5p, hsa-miR-18b-3p, hsa-miR-190a-3p, hsa-miR-191-3p, hsa-miR-191-5p, hsa-miR-1910-3p, hsa-miR-1911-3p, hsa-miR-1911-5p, hsa-miR-1914-3p, hsa-miR-1915-3p, hsa-miR-192-3p, hsa-miR-192-5p, hsa-miR-193a-3p, hsa-miR-193a-5p, hsa-miR-193b-3p, hsa-miR-194-5p, hsa-miR-195-3p, hsa-miR-195-5p, hsa-miR-196a-5p, hsa-miR-196b-5p, hsa-miR-197-3p, hsa-miR-197-5p,
hsa-miR-1976, hsa-miR-198, hsa-miR-199a-3p, hsa-miR-199a-5p, hsa-miR-199b-5p, hsa-miR-19a-3p, hsa-miR-19b-3p, hsa-miR-200a-3p, hsa-miR-200c-3p, hsa-miR-202-3p, hsa-miR-202-5p, hsa-miR-203a-3p, hsa-miR-203a-5p, hsa-miR-204-3p, hsa-miR-204-5p, hsa-miR-205-5p, hsa-miR-2053, hsa-miR-208a-3p, hsa-miR-208b-3p, hsa-miR-20a-3p, hsa-miR-20a-5p, hsa-miR-20b-5p, hsa-miR-21-3p, hsa-miR-21-5p, hsa-miR-210-5p,
hsa-miR-211-3p, hsa-miR-211-5p, hsa-miR-2110, hsa-miR-2115-3p, hsa-miR-2115-5p, hsa-miR-2116-5p, hsa-miR-212-3p, hsa-miR-212-5p, hsa-miR-214-3p, hsa-miR-215-5p, hsa-miR-216b-3p, hsa-miR-216b-5p, hsa-miR-217-5p, hsa-miR-218-5p, hsa-miR-219b-3p, hsa-miR-22-3p, hsa-miR-22-5p, hsa-miR-221-3p, hsa-miR-222-3p, hsa-miR-223-3p, hsa-miR-223-5p, hsa-miR-224-3p, hsa-miR-224-5p, hsa-miR-2276-5p, hsa-miR-2277-3p,
hsa-miR-2392, hsa-miR-23a-3p, hsa-miR-23a-5p, hsa-miR-23b-3p, hsa-miR-23b-5p, hsa-miR-23c, hsa-miR-24-1-5p, hsa-miR-24-2-5p, hsa-miR-24-3p, hsa-miR-2467-3p, hsa-miR-2467-5p, hsa-miR-25-3p, hsa-miR-25-5p, hsa-miR-2681-5p, hsa-miR-26a-5p, hsa-miR-26b-5p, hsa-miR-27b-3p, hsa-miR-296-3p, hsa-miR-296-5p, hsa-miR-297, hsa-miR-299-5p, hsa-miR-29a-3p, hsa-miR-29b-3p, hsa-miR-301a-3p, hsa-miR-301a-5p,
hsa-miR-301b-3p, hsa-miR-301b-5p, hsa-miR-302a-3p, hsa-miR-302b-3p, hsa-miR-302c-3p, hsa-miR-302c-5p, hsa-miR-302d-3p, hsa-miR-302e, hsa-miR-302f, hsa-miR-3064-3p, hsa-miR-3064-5p, hsa-miR-3065-5p, hsa-miR-3074-5p, hsa-miR-30a-3p, hsa-miR-30a-5p, hsa-miR-30b-3p, hsa-miR-30b-5p, hsa-miR-30c-1-3p, hsa-miR-30c-2-3p, hsa-miR-30c-5p, hsa-miR-30d-5p, hsa-miR-30e-5p, hsa-miR-31-3p, hsa-miR-31-5p, hsa-miR-3115,
hsa-miR-3116, hsa-miR-3118, hsa-miR-3120-3p, hsa-miR-3120-5p, hsa-miR-3121-3p, hsa-miR-3122, hsa-miR-3124-3p, hsa-miR-3127-3p, hsa-miR-3127-5p, hsa-miR-3132, hsa-miR-3133, hsa-miR-3134, hsa-miR-3135a, hsa-miR-3135b, hsa-miR-3136-3p, hsa-miR-3136-5p, hsa-miR-3140-3p, hsa-miR-3144-5p, hsa-miR-3145-5p, hsa-miR-3147, hsa-miR-3148, hsa-miR-3149, hsa-miR-3150a-3p, hsa-miR-3152-3p, hsa-miR-3153,
hsa-miR-3154, hsa-miR-3156-5p, hsa-miR-3158-3p, hsa-miR-3158-5p, hsa-miR-3159, hsa-miR-3160-3p, hsa-miR-3161, hsa-miR-3163, hsa-miR-3164, hsa-miR-3165, hsa-miR-3173-3p, hsa-miR-3174, hsa-miR-3175, hsa-miR-3176, hsa-miR-3179, hsa-miR-3180-5p, hsa-miR-3184-5p, hsa-miR-3185, hsa-miR-3187-3p, hsa-miR-3187-5p, hsa-miR-3188, hsa-miR-3191-3p, hsa-miR-3191-5p, hsa-miR-3192-3p, hsa-miR-3192-5p,
hsa-miR-3197, hsa-miR-32-5p, hsa-miR-3200-3p, hsa-miR-3200-5p, hsa-miR-320a-3p, hsa-miR-320b, hsa-miR-320c, hsa-miR-320d, hsa-miR-320e, hsa-miR-323b-5p, hsa-miR-324-3p, hsa-miR-326, hsa-miR-328-3p, hsa-miR-328-5p, hsa-miR-329-3p, hsa-miR-329-5p, hsa-miR-330-3p, hsa-miR-331-3p, hsa-miR-335-3p, hsa-miR-335-5p, hsa-miR-337-3p, hsa-miR-338-3p, hsa-miR-338-5p, hsa-miR-33a-3p, hsa-miR-33a-5p,
hsa-miR-33b-3p, hsa-miR-33b-5p, hsa-miR-340-5p, hsa-miR-342-3p, hsa-miR-342-5p, hsa-miR-345-3p, hsa-miR-345-5p, hsa-miR-34a-5p, hsa-miR-34b-3p, hsa-miR-34c-3p, hsa-miR-34c-5p, hsa-miR-3529-3p, hsa-miR-3605-3p, hsa-miR-3605-5p, hsa-miR-3606-3p, hsa-miR-3606-5p, hsa-miR-3609, hsa-miR-361-5p, hsa-miR-3611, hsa-miR-3612, hsa-miR-3613-3p, hsa-miR-3616-3p, hsa-miR-3616-5p, hsa-miR-3617-5p, hsa-miR-3618,
hsa-miR-3619-3p, hsa-miR-3619-5p, hsa-miR-362-3p, hsa-miR-362-5p, hsa-miR-3620-3p, hsa-miR-3622b-5p, hsa-miR-363-3p, hsa-miR-363-5p, hsa-miR-3646, hsa-miR-3649, hsa-miR-3657, hsa-miR-3658, hsa-miR-365a-3p, hsa-miR-365b-3p, hsa-miR-3660, hsa-miR-3662, hsa-miR-3664-3p, hsa-miR-3664-5p, hsa-miR-3665, hsa-miR-3666, hsa-miR-3667-3p, hsa-miR-367-3p, hsa-miR-3671, hsa-miR-3678-3p, hsa-miR-3679-5p,
hsa-miR-3680-3p, hsa-miR-3688-3p, hsa-miR-3689a-3p, hsa-miR-3689b-3p, hsa-miR-3689c, hsa-miR-369-3p, hsa-miR-3690, hsa-miR-3691-3p, hsa-miR-3692-5p, hsa-miR-3714, hsa-miR-372-3p, hsa-miR-373-3p, hsa-miR-374a-5p, hsa-miR-374b-3p, hsa-miR-374b-5p, hsa-miR-374c-5p, hsa-miR-375-3p, hsa-miR-376a-3p, hsa-miR-376c-3p, hsa-miR-377-3p, hsa-miR-377-5p, hsa-miR-378a-3p, hsa-miR-378a-5p, hsa-miR-378g, hsa-miR-379-3p,
hsa-miR-380-3p, hsa-miR-382-3p, hsa-miR-3908, hsa-miR-3909, hsa-miR-3910, hsa-miR-3913-5p, hsa-miR-3914, hsa-miR-3915, hsa-miR-3918, hsa-miR-3919, hsa-miR-3921, hsa-miR-3922-3p, hsa-miR-3924, hsa-miR-3925-3p, hsa-miR-3926, hsa-miR-3927-3p, hsa-miR-3929, hsa-miR-3934-3p, hsa-miR-3934-5p, hsa-miR-3936, hsa-miR-3937, hsa-miR-3940-5p, hsa-miR-3941, hsa-miR-3942-3p, hsa-miR-3942-5p,
hsa-miR-3943, hsa-miR-3973, hsa-miR-3975, hsa-miR-3976, hsa-miR-3978, hsa-miR-409-5p, hsa-miR-410-3p, hsa-miR-411-3p, hsa-miR-412-3p, hsa-miR-421, hsa-miR-423-3p, hsa-miR-423-5p, hsa-miR-424-5p, hsa-miR-425-5p, hsa-miR-4252, hsa-miR-4254, hsa-miR-4255, hsa-miR-4256, hsa-miR-4257, hsa-miR-4260, hsa-miR-4262, hsa-miR-4263, hsa-miR-4266, hsa-miR-4267, hsa-miR-4268,
hsa-miR-4269, hsa-miR-4270, hsa-miR-4271, hsa-miR-4272, hsa-miR-4273, hsa-miR-4275, hsa-miR-4276, hsa-miR-4278, hsa-miR-4279, hsa-miR-4281, hsa-miR-4282, hsa-miR-4284, hsa-miR-4287, hsa-miR-4290, hsa-miR-4295, hsa-miR-4302, hsa-miR-4304, hsa-miR-4306, hsa-miR-4307, hsa-miR-4308, hsa-miR-431-5p, hsa-miR-4311, hsa-miR-4313, hsa-miR-4314, hsa-miR-4315,
hsa-miR-432-3p, hsa-miR-432-5p, hsa-miR-4325, hsa-miR-4326, hsa-miR-4328, hsa-miR-433-5p, hsa-miR-4418, hsa-miR-4420, hsa-miR-4422, hsa-miR-4425, hsa-miR-4426, hsa-miR-4427, hsa-miR-4428, hsa-miR-4429, hsa-miR-4432, hsa-miR-4433a-5p, hsa-miR-4433b-5p, hsa-miR-4434, hsa-miR-4435, hsa-miR-4436b-3p, hsa-miR-4438, hsa-miR-4439, hsa-miR-4440, hsa-miR-4441, hsa-miR-4443,
hsa-miR-4446-3p, hsa-miR-4446-5p, hsa-miR-4450, hsa-miR-4455, hsa-miR-4458, hsa-miR-4463, hsa-miR-4464, hsa-miR-4465, hsa-miR-4468, hsa-miR-4470, hsa-miR-4474-5p, hsa-miR-4475, hsa-miR-4478, hsa-miR-448, hsa-miR-4480, hsa-miR-4483, hsa-miR-4484, hsa-miR-4485-5p, hsa-miR-4486, hsa-miR-4487, hsa-miR-4490, hsa-miR-4495, hsa-miR-4496, hsa-miR-4499, hsa-miR-449a,
hsa-miR-449b-5p, hsa-miR-4500, hsa-miR-4504, hsa-miR-4506, hsa-miR-4507, hsa-miR-4509, hsa-miR-450a-1-3p, hsa-miR-450a-2-3p, hsa-miR-450b-3p, hsa-miR-4510, hsa-miR-4512, hsa-miR-4513, hsa-miR-4514, hsa-miR-4516, hsa-miR-4518, hsa-miR-451a, hsa-miR-451b, hsa-miR-452-3p, hsa-miR-4520-2-3p, hsa-miR-4520-3p, hsa-miR-4521, hsa-miR-4522, hsa-miR-4524a-3p, hsa-miR-4524a-5p, hsa-miR-4524b-5p,
hsa-miR-4525, hsa-miR-4526, hsa-miR-4528, hsa-miR-4529-3p, hsa-miR-4531, hsa-miR-4537, hsa-miR-454-3p, hsa-miR-455-3p, hsa-miR-455-5p, hsa-miR-4632-5p, hsa-miR-4635, hsa-miR-4637, hsa-miR-4638-5p, hsa-miR-4640-5p, hsa-miR-4642, hsa-miR-4643, hsa-miR-4644, hsa-miR-4645-5p, hsa-miR-4646-5p, hsa-miR-4647, hsa-miR-4649-5p, hsa-miR-4650-3p, hsa-miR-4651, hsa-miR-4652-5p, hsa-miR-4653-5p,
hsa-miR-4655-5p, hsa-miR-4656, hsa-miR-4659a-3p, hsa-miR-4659a-5p, hsa-miR-4659b-3p, hsa-miR-4659b-5p, hsa-miR-466, hsa-miR-4661-5p, hsa-miR-4662b, hsa-miR-4665-5p, hsa-miR-4666a-5p, hsa-miR-4666b, hsa-miR-4667-5p, hsa-miR-4668-3p, hsa-miR-4668-5p, hsa-miR-4671-5p, hsa-miR-4673, hsa-miR-4677-5p, hsa-miR-4680-3p, hsa-miR-4682, hsa-miR-4685-3p, hsa-miR-4685-5p, hsa-miR-4687-3p, hsa-miR-4687-5p, hsa-miR-4688,
hsa-miR-4689, hsa-miR-4690-3p, hsa-miR-4692, hsa-miR-4694-3p, hsa-miR-4695-5p, hsa-miR-4696, hsa-miR-4698, hsa-miR-4699-3p, hsa-miR-4699-5p, hsa-miR-4700-3p, hsa-miR-4700-5p, hsa-miR-4701-3p, hsa-miR-4701-5p, hsa-miR-4703-5p, hsa-miR-4704-3p, hsa-miR-4709-3p, hsa-miR-4709-5p, hsa-miR-4713-3p, hsa-miR-4714-5p, hsa-miR-4715-5p, hsa-miR-4716-3p, hsa-miR-4717-5p, hsa-miR-4718, hsa-miR-4719, hsa-miR-4720-5p,
hsa-miR-4721, hsa-miR-4722-3p, hsa-miR-4722-5p, hsa-miR-4723-5p, hsa-miR-4724-3p, hsa-miR-4725-5p, hsa-miR-4726-5p, hsa-miR-4728-5p, hsa-miR-4731-5p, hsa-miR-4739, hsa-miR-4740-3p, hsa-miR-4742-5p, hsa-miR-4744, hsa-miR-4748, hsa-miR-4755-5p, hsa-miR-4756-3p, hsa-miR-4756-5p, hsa-miR-4761-3p, hsa-miR-4761-5p, hsa-miR-4762-3p, hsa-miR-4763-3p, hsa-miR-4765, hsa-miR-4766-3p, hsa-miR-4766-5p, hsa-miR-4768-3p,
hsa-miR-4768-5p, hsa-miR-4769-3p, hsa-miR-4772-3p, hsa-miR-4773, hsa-miR-4775, hsa-miR-4776-3p, hsa-miR-4776-5p, hsa-miR-4785, hsa-miR-4789-3p, hsa-miR-4790-3p, hsa-miR-4790-5p, hsa-miR-4793-3p, hsa-miR-4795-3p, hsa-miR-4795-5p, hsa-miR-4796-3p, hsa-miR-4797-5p, hsa-miR-4799-3p, hsa-miR-4799-5p, hsa-miR-4802-3p, hsa-miR-4803, hsa-miR-484, hsa-miR-485-3p, hsa-miR-485-5p, hsa-miR-486-3p, hsa-miR-487a-3p,
hsa-miR-487b-3p, hsa-miR-488-3p, hsa-miR-488-5p, hsa-miR-489-3p, hsa-miR-491-3p, hsa-miR-491-5p, hsa-miR-493-3p, hsa-miR-495-3p, hsa-miR-496, hsa-miR-497-3p, hsa-miR-497-5p, hsa-miR-498-5p, hsa-miR-4999-3p, hsa-miR-499a-5p, hsa-miR-5000-5p, hsa-miR-5002-5p, hsa-miR-5003-5p, hsa-miR-5006-3p, hsa-miR-5007-3p, hsa-miR-500a-5p, hsa-miR-500b-5p, hsa-miR-501-3p, hsa-miR-5010-3p, hsa-miR-5010-5p, hsa-miR-5011-5p,
hsa-miR-502-3p, hsa-miR-503-5p, hsa-miR-504-5p, hsa-miR-5047, hsa-miR-505-3p, hsa-miR-505-5p, hsa-miR-506-3p, hsa-miR-506-5p, hsa-miR-508-5p, hsa-miR-5089-5p, hsa-miR-509-3-5p, hsa-miR-509-5p, hsa-miR-5093, hsa-miR-5094, hsa-miR-510-3p, hsa-miR-510-5p, hsa-miR-511-5p, hsa-miR-512-3p, hsa-miR-512-5p, hsa-miR-513a-3p, hsa-miR-513b-5p, hsa-miR-513c-3p, hsa-miR-513c-5p, hsa-miR-514a-5p, hsa-miR-514b-5p,
hsa-miR-515-3p, hsa-miR-515-5p, hsa-miR-516a-3p, hsa-miR-516b-3p, hsa-miR-517-5p, hsa-miR-5186, hsa-miR-5187-3p, hsa-miR-5187-5p, hsa-miR-5189-5p, hsa-miR-518c-5p, hsa-miR-5190, hsa-miR-5193, hsa-miR-5194, hsa-miR-5197-3p, hsa-miR-5197-5p, hsa-miR-519a-3p, hsa-miR-519b-3p, hsa-miR-519c-3p, hsa-miR-519d-3p, hsa-miR-519d-5p, hsa-miR-519e-3p, hsa-miR-519e-5p, hsa-miR-520a-3p, hsa-miR-520a-5p, hsa-miR-520b-3p,
hsa-miR-520c-3p, hsa-miR-520d-3p, hsa-miR-520d-5p, hsa-miR-520e-3p, hsa-miR-520g-3p, hsa-miR-520h, hsa-miR-522-3p, hsa-miR-524-5p, hsa-miR-525-5p, hsa-miR-526b-3p, hsa-miR-526b-5p, hsa-miR-539-5p, hsa-miR-541-3p, hsa-miR-541-5p, hsa-miR-542-3p, hsa-miR-542-5p, hsa-miR-543, hsa-miR-544b, hsa-miR-545-3p, hsa-miR-548a-3p, hsa-miR-548a-5p, hsa-miR-548aa, hsa-miR-548ab, hsa-miR-548ac, hsa-miR-548ad-5p,
hsa-miR-548ae-3p, hsa-miR-548ae-5p, hsa-miR-548ah-3p, hsa-miR-548ah-5p, hsa-miR-548aj-3p, hsa-miR-548aj-5p, hsa-miR-548ak, hsa-miR-548am-3p, hsa-miR-548am-5p, hsa-miR-548an, hsa-miR-548ap-3p, hsa-miR-548ap-5p, hsa-miR-548aq-3p, hsa-miR-548aq-5p, hsa-miR-548ar-3p, hsa-miR-548ar-5p, hsa-miR-548as-3p, hsa-miR-548as-5p, hsa-miR-548at-3p, hsa-miR-548at-5p, hsa-miR-548au-3p, hsa-miR-548au-5p, hsa-miR-548av-5p, hsa-miR-548aw, hsa-miR-548ay-3p,
hsa-miR-548ay-5p, hsa-miR-548az-3p, hsa-miR-548az-5p, hsa-miR-548b-5p, hsa-miR-548bb-3p, hsa-miR-548bb-5p, hsa-miR-548c-3p, hsa-miR-548c-5p, hsa-miR-548d-3p, hsa-miR-548d-5p, hsa-miR-548e-3p, hsa-miR-548e-5p, hsa-miR-548f-3p, hsa-miR-548f-5p, hsa-miR-548g-5p, hsa-miR-548h-3p, hsa-miR-548h-5p, hsa-miR-548i, hsa-miR-548j-3p, hsa-miR-548j-5p, hsa-miR-548k, hsa-miR-548l, hsa-miR-548n, hsa-miR-548o-5p, hsa-miR-548p,
hsa-miR-548s, hsa-miR-548t-3p, hsa-miR-548t-5p, hsa-miR-548u, hsa-miR-548v, hsa-miR-548w, hsa-miR-548x-3p, hsa-miR-548x-5p, hsa-miR-548y, hsa-miR-548z, hsa-miR-550a-3-5p, hsa-miR-550a-5p, hsa-miR-550b-2-5p, hsa-miR-551b-5p, hsa-miR-552-3p, hsa-miR-555, hsa-miR-556-3p, hsa-miR-5571-3p, hsa-miR-5571-5p, hsa-miR-558, hsa-miR-5580-5p, hsa-miR-5582-3p, hsa-miR-5582-5p, hsa-miR-5584-5p, hsa-miR-5585-5p,
hsa-miR-5586-3p, hsa-miR-5588-5p, hsa-miR-5589-5p, hsa-miR-559, hsa-miR-5590-5p, hsa-miR-5591-3p, hsa-miR-561-3p, hsa-miR-567, hsa-miR-5680, hsa-miR-5681a, hsa-miR-5681b, hsa-miR-5684, hsa-miR-5685, hsa-miR-5688, hsa-miR-5692a, hsa-miR-5692b, hsa-miR-5692c, hsa-miR-5695, hsa-miR-5697, hsa-miR-5698, hsa-miR-5700, hsa-miR-5702, hsa-miR-5703, hsa-miR-5704, hsa-miR-573,
hsa-miR-574-3p, hsa-miR-574-5p, hsa-miR-576-3p, hsa-miR-576-5p, hsa-miR-578, hsa-miR-580-3p, hsa-miR-583, hsa-miR-586, hsa-miR-588, hsa-miR-589-3p, hsa-miR-590-3p, hsa-miR-590-5p, hsa-miR-593-3p, hsa-miR-593-5p, hsa-miR-595, hsa-miR-596, hsa-miR-598-3p, hsa-miR-599, hsa-miR-602, hsa-miR-603, hsa-miR-605-3p, hsa-miR-606, hsa-miR-607, hsa-miR-6071, hsa-miR-6072,
hsa-miR-6074, hsa-miR-6077, hsa-miR-6079, hsa-miR-608, hsa-miR-6081, hsa-miR-6082, hsa-miR-6085, hsa-miR-6086, hsa-miR-609, hsa-miR-6090, hsa-miR-612, hsa-miR-6124, hsa-miR-6125, hsa-miR-6127, hsa-miR-6128, hsa-miR-6129, hsa-miR-6130, hsa-miR-6132, hsa-miR-6133, hsa-miR-615-3p, hsa-miR-6165, hsa-miR-617, hsa-miR-618, hsa-miR-619-5p, hsa-miR-623,
hsa-miR-624-3p, hsa-miR-625-5p, hsa-miR-626, hsa-miR-627-3p, hsa-miR-627-5p, hsa-miR-629-3p, hsa-miR-638, hsa-miR-640, hsa-miR-641, hsa-miR-642a-3p, hsa-miR-642a-5p, hsa-miR-642b-3p, hsa-miR-646, hsa-miR-648, hsa-miR-6499-3p, hsa-miR-650, hsa-miR-6504-3p, hsa-miR-6504-5p, hsa-miR-6505-3p, hsa-miR-6506-5p, hsa-miR-6507-3p, hsa-miR-6508-5p, hsa-miR-651-3p, hsa-miR-651-5p, hsa-miR-6510-3p,
hsa-miR-6511a-5p, hsa-miR-6511b-5p, hsa-miR-6512-3p, hsa-miR-6513-3p, hsa-miR-6513-5p, hsa-miR-6516-5p, hsa-miR-652-3p, hsa-miR-653-3p, hsa-miR-654-5p, hsa-miR-655-3p, hsa-miR-655-5p, hsa-miR-656-5p, hsa-miR-657, hsa-miR-658, hsa-miR-660-3p, hsa-miR-660-5p, hsa-miR-665, hsa-miR-670-3p, hsa-miR-671-5p, hsa-miR-6715b-5p, hsa-miR-6719-3p, hsa-miR-6720-5p, hsa-miR-6721-5p, hsa-miR-6727-3p, hsa-miR-6728-3p,
hsa-miR-6729-5p, hsa-miR-6730-3p, hsa-miR-6730-5p, hsa-miR-6731-5p, hsa-miR-6732-5p, hsa-miR-6733-3p, hsa-miR-6733-5p, hsa-miR-6734-3p, hsa-miR-6734-5p, hsa-miR-6735-5p, hsa-miR-6736-3p, hsa-miR-6736-5p, hsa-miR-6738-5p, hsa-miR-6739-3p, hsa-miR-6739-5p, hsa-miR-6740-3p, hsa-miR-6740-5p, hsa-miR-6741-3p, hsa-miR-6741-5p, hsa-miR-6742-3p, hsa-miR-6743-5p, hsa-miR-6745, hsa-miR-6747-3p, hsa-miR-6747-5p, hsa-miR-6748-5p,
hsa-miR-6749-3p, hsa-miR-675-3p, hsa-miR-6750-5p, hsa-miR-6751-5p, hsa-miR-6752-5p, hsa-miR-6753-3p, hsa-miR-6753-5p, hsa-miR-6754-3p, hsa-miR-6754-5p, hsa-miR-6755-3p, hsa-miR-6756-3p, hsa-miR-6756-5p, hsa-miR-6757-3p, hsa-miR-6758-5p, hsa-miR-6763-5p, hsa-miR-6764-5p, hsa-miR-6765-5p, hsa-miR-6766-5p, hsa-miR-6769a-5p, hsa-miR-6769b-5p, hsa-miR-6770-5p, hsa-miR-6772-5p, hsa-miR-6773-3p, hsa-miR-6776-3p, hsa-miR-6777-3p,
hsa-miR-6777-5p, hsa-miR-6778-3p, hsa-miR-6778-5p, hsa-miR-6779-3p, hsa-miR-6779-5p, hsa-miR-6780a-3p, hsa-miR-6780a-5p, hsa-miR-6781-5p, hsa-miR-6782-3p, hsa-miR-6782-5p, hsa-miR-6783-3p, hsa-miR-6785-5p, hsa-miR-6788-5p, hsa-miR-6789-5p, hsa-miR-6790-3p, hsa-miR-6791-3p, hsa-miR-6792-5p, hsa-miR-6793-5p, hsa-miR-6794-5p, hsa-miR-6795-5p, hsa-miR-6797-5p, hsa-miR-6798-5p, hsa-miR-6799-5p, hsa-miR-6800-3p, hsa-miR-6802-3p,
hsa-miR-6803-5p, hsa-miR-6804-5p, hsa-miR-6807-3p, hsa-miR-6807-5p, hsa-miR-6809-3p, hsa-miR-6809-5p, hsa-miR-6810-5p, hsa-miR-6811-5p, hsa-miR-6813-3p, hsa-miR-6813-5p, hsa-miR-6814-5p, hsa-miR-6815-3p, hsa-miR-6817-3p, hsa-miR-6817-5p, hsa-miR-6819-3p, hsa-miR-6820-3p, hsa-miR-6820-5p, hsa-miR-6821-3p, hsa-miR-6822-3p, hsa-miR-6822-5p, hsa-miR-6823-5p, hsa-miR-6824-5p, hsa-miR-6825-5p, hsa-miR-6827-5p, hsa-miR-6828-3p,
hsa-miR-6828-5p, hsa-miR-6829-3p, hsa-miR-6829-5p, hsa-miR-6830-3p, hsa-miR-6831-5p, hsa-miR-6832-3p, hsa-miR-6833-3p, hsa-miR-6834-5p, hsa-miR-6835-3p, hsa-miR-6835-5p, hsa-miR-6836-5p, hsa-miR-6837-3p, hsa-miR-6837-5p, hsa-miR-6838-5p, hsa-miR-6840-3p, hsa-miR-6841-3p, hsa-miR-6842-5p, hsa-miR-6849-3p, hsa-miR-6852-3p, hsa-miR-6852-5p, hsa-miR-6853-3p, hsa-miR-6853-5p, hsa-miR-6854-3p, hsa-miR-6855-3p, hsa-miR-6856-3p,
hsa-miR-6856-5p, hsa-miR-6857-3p, hsa-miR-6857-5p, hsa-miR-6858-5p, hsa-miR-6860, hsa-miR-6865-3p, hsa-miR-6867-5p, hsa-miR-6868-3p, hsa-miR-6870-3p, hsa-miR-6870-5p, hsa-miR-6871-5p, hsa-miR-6873-3p, hsa-miR-6873-5p, hsa-miR-6875-3p, hsa-miR-6876-3p, hsa-miR-6877-3p, hsa-miR-6878-5p, hsa-miR-6879-3p, hsa-miR-6879-5p, hsa-miR-6880-5p, hsa-miR-6882-5p, hsa-miR-6883-5p, hsa-miR-6884-3p, hsa-miR-6884-5p, hsa-miR-6885-3p,
hsa-miR-6885-5p, hsa-miR-6886-3p, hsa-miR-6887-3p, hsa-miR-6887-5p, hsa-miR-6888-3p, hsa-miR-6888-5p, hsa-miR-6889-5p, hsa-miR-6890-3p, hsa-miR-6891-3p, hsa-miR-6891-5p, hsa-miR-6892-3p, hsa-miR-6895-3p, hsa-miR-6895-5p, hsa-miR-7-1-3p, hsa-miR-7-2-3p, hsa-miR-7-5p, hsa-miR-7106-5p, hsa-miR-7107-3p, hsa-miR-7107-5p, hsa-miR-7109-5p, hsa-miR-7110-3p, hsa-miR-7110-5p, hsa-miR-7111-5p, hsa-miR-7112-5p, hsa-miR-7151-5p,
hsa-miR-7152-5p, hsa-miR-7155-3p, hsa-miR-7156-3p, hsa-miR-7156-5p, hsa-miR-7159-5p, hsa-miR-7160-5p, hsa-miR-7161-3p, hsa-miR-7161-5p, hsa-miR-7162-3p, hsa-miR-7162-5p, hsa-miR-744-5p, hsa-miR-759, hsa-miR-761, hsa-miR-764, hsa-miR-766-3p, hsa-miR-766-5p, hsa-miR-767-3p, hsa-miR-769-3p, hsa-miR-7702, hsa-miR-7703, hsa-miR-7843-5p, hsa-miR-7844-5p, hsa-miR-7845-5p, hsa-miR-7849-3p, hsa-miR-7850-5p,
hsa-miR-7853-5p, hsa-miR-7974, hsa-miR-7976, hsa-miR-7977, hsa-miR-802, hsa-miR-8053, hsa-miR-8054, hsa-miR-8055, hsa-miR-8062, hsa-miR-8063, hsa-miR-8064, hsa-miR-8066, hsa-miR-8067, hsa-miR-8068, hsa-miR-8079, hsa-miR-8081, hsa-miR-8084, hsa-miR-8085, hsa-miR-8087, hsa-miR-8089, hsa-miR-8485, hsa-miR-873-5p, hsa-miR-874-5p, hsa-miR-875-3p, hsa-miR-877-3p,
hsa-miR-877-5p, hsa-miR-887-5p, hsa-miR-888-3p, hsa-miR-888-5p, hsa-miR-892c-5p, hsa-miR-9-5p, hsa-miR-921, hsa-miR-922, hsa-miR-92a-1-5p, hsa-miR-92a-2-5p, hsa-miR-92a-3p, hsa-miR-92b-3p, hsa-miR-92b-5p, hsa-miR-93-3p, hsa-miR-93-5p, hsa-miR-935, hsa-miR-937-5p, hsa-miR-939-3p, hsa-miR-939-5p, hsa-miR-944, hsa-miR-95-5p, hsa-miR-9500, hsa-miR-98-5p, hsa-miR-99a-5p, hsa-miR-99b-3p,
hsa-miR-99b-5p
